nad-dependent histone deacetylase activity (h3-k14 specific)
Homo sapiens, Harmonizome dataset GO Molecular Function Annotations

Catalysis of the reaction: histone H3 N6-acetyl-L-lysine (position 14) + H2O = histone H3 L-lysine (position 14) + acetate. This reaction requires the presence of NAD, and represents the removal of an acetyl group from lysine at position 14 of the histone H3 protein. (Gene Ontology, GO_0032041)

Link: http://amigo.geneontology.org/amigo/term/GO:0032041
Set type: molecular function
Association: gene-molecular function associations from curated gene annotations
Measurement: association by literature curation

Genes (12):
HDAC1, HDAC10, HDAC11, HDAC2, HDAC3, HDAC4, HDAC5, HDAC6, HDAC7, HDAC8, HDAC9, SIRT3
